Disease: Thyroid Dyshormonogenesis 1
Species: Homo sapiens
Database: DisGeNET, curated associations
UMLS: C1848805
Class: Disease or Syndrome

Associated genes (6):
- SLC5A5 (solute carrier family 5 member 5): score 0.70; CTD, GENOMICS_ENGLAND, ORPHANET, UNIPROT; 8 papers
- TPO (thyroid peroxidase): score 0.31; ORPHANET; 2 papers
- TG (thyroglobulin): score 0.30; ORPHANET; 2 papers
- DUOX2 (dual oxidase 2): score 0.30; ORPHANET; 2 papers
- IYD (iodotyrosine deiodinase): score 0.30; ORPHANET; 2 papers
- DUOXA2 (dual oxidase maturation factor 2): score 0.30; ORPHANET; 2 papers
